Organism: Homo sapiens
Source: Harmonizome dataset HMDB Metabolites of Enzymes
Set type: metabolite
Association: protein-metabolite associations by manual literature curation
Measurement: association by literature curation

Genes (42):
PLSCR1, PLD3, PLSCR2, PLD1, ATP8B1, PISD, ATP11B, PLSCR3, PLA2G3, ATP8A1, PLA2G2F, PLD2, PLA2G1B, PLA2G4B, ATP10B, NAPEPLD, ABHD4, ATP8B2, PLA2G2E, ATP8A2, PLA2G5, PLA2G12B, PLSCR5, ATP8B4, PEBP4,
ATP10D, PLA2G6, ATP10A, ATP8B3, PLD4, PEMT, PEBP1, PLA2G4A, PLTP, CEPT1, PLA2G10, ATP11A, PLSCR4, PLA2G2D, SELENOI, ATP9A, ATP11C

Set: PE(20:5(5Z,8Z,11Z,14Z,17Z)/18:3(6Z,9Z,12Z))
Link: http://www.hmdb.ca/metabolites/HMDB09457
